Organism: Pseudomonas aeruginosa PAO1
Source: Gene Ontology annotations
Aspect: biological process
Evidence codes: IEA electronic annotation

Genes annotated directly (1):
- corA (magnesium/cobalt transporter): involved in, IEA

GO term: nickel cation transmembrane transport
The directed movement of nickel (Ni) cations across a membrane by means of some agent such as a transporter or pore.
Identifier: GO:0035444
Synonyms: nickel cation membrane transport
Parent terms: is a nickel cation transport; is a monoatomic cation transmembrane transport
